eyelid disease
Xenopus tropicalis, Alliance of Genome Resources disease annotations

An adnexa disease that is located in the eyelid.

Identifier: DOID:530
Synonyms: eyelid diseases
Parent terms: is a skin disease; is a eye disease
Child terms with annotated genes: ptosis (20); Barber-Say syndrome (1); familial isolated trichomegaly (1); cryptophthalmia (5); blepharophimosis (5); ectropion (3); eyelid benign neoplasm (1); blepharospasm (2); vitreous disease (18)
Evidence codes: IEA electronic annotation

Associated genes (4):
- foxc2 (forkhead box C2): implicated via orthology, IEA based on FOXC2 (Hsa)
- mhc1-uaa (major histocompatibility complex, class I, UA alpha chain): implicated via orthology, IEA based on HLA-B (Hsa)
- mhc1-uca (major histocompatibility complex, class 1, UC alpha chain): implicated via orthology, IEA based on HLA-B (Hsa)
- mhc2-dab (major histocompatibility complex, class II, DA beta): implicated via orthology, IEA based on HLA-DRB1 (Hsa)

Further genes annotated to more specific terms (54):
frem3 cat.2 tubb4a wnt10a cdh3 cat drd5 lrp5 kng1 fbxo7 fgf5 frem1 pdgfb cdh1 hgf ube3b grip1 scarf2 acta1 fras1 LOC100494903 serpinf1 med12 tubb4b il6
tubb colec11 phox2a twist1 tubb1 pnpla7 fgf2 tubb6 ctnnd1 actb acta4 actc1 foxl2 smarca2 pnpla6 LOC100494743 capn5 atoh7 frem2 edn1 MGC75582 cat.3 apoa4 actg1 tubb3
tubb2b acta2 lta bdnf
